negative regulation of G2/M transition of mitotic cell cycle
Macaca mulatta, Gene Ontology annotations

Any signaling pathway that decreases or inhibits the activity of a cell cycle cyclin-dependent protein kinase to modulate the switch from G2 phase to M phase of the mitotic cell cycle.

Identifier: GO:0010972
Synonyms: negative regulation of mitotic entry
Parent terms: is a regulation of G2/M transition of mitotic cell cycle; is a negative regulation of mitotic cell cycle phase transition; is a negative regulation of cell cycle G2/M phase transition
Regulates: negatively regulates G2/M transition of mitotic cell cycle
Child terms with annotated genes: mitotic G2/M transition checkpoint (42); mitotic cytokinesis checkpoint signaling (2)
Aspect: biological process
Evidence codes: IBA biological aspect of ancestor; IEA electronic annotation

Genes annotated directly (6):
- AVEN (apoptosis and caspase activation inhibitor): involved in, IBA
- GPR132 (G protein-coupled receptor 132): involved in, IBA; IEA
- PDIK1L (PDLIM1 interacting kinase 1 like): involved in, IBA
- PKMYT1 (protein kinase, membrane associated tyrosine/threonine 1): involved in, IBA; IEA
- STK35 (serine/threonine kinase 35): involved in, IBA
- WEE1 (WEE1 G2 checkpoint kinase): involved in, IBA; IEA

Genes annotated directly: involved in, IEA (6):
HEXIM2, MIIP, RAD21, SOX7, FHL1, GTPBP4

Further genes annotated to more specific terms (44):
- ABRAXAS1 (abraxas 1, BRCA1 A complex subunit)
- ATM (ATM serine/threonine kinase)
- ATR (ATR serine/threonine kinase)
- BABAM1 (BRISC and BRCA1 A complex member 1)
- BABAM2 (BRISC and BRCA1 A complex member 2)
- BLM (BLM RecQ like helicase)
- BRCA1 (BRCA1 DNA repair associated)
- BRCC3 (BRCA1/BRCA2-containing complex subunit 3)
- BRSK1 (BR serine/threonine kinase 1)
- CDC14B (cell division cycle 14B)
- CDK1 (cyclin dependent kinase 1)
- CDK5RAP3 (CDK5 regulatory subunit associated protein 3)
- CDKN1A (cyclin dependent kinase inhibitor 1A)
- CHFR (checkpoint with forkhead and ring finger domains)
- CHMP4C (charged multivesicular body protein 4C)
- CLSPN (claspin)
- DONSON (DNA replication fork stabilization factor DONSON)
- DTL (denticleless E3 ubiquitin protein ligase homolog)
- ETAA1 (ETAA1 activator of ATR kinase)
- FOXN3 (forkhead box N3)
- FZR1 (fizzy and cell division cycle 20 related 1)
- IER3 (immediate early response 3)
- INIP (INTS3 and NABP interacting protein)
- INTS3 (integrator complex subunit 3)
- MBTPS1 (membrane bound transcription factor peptidase, site 1)
- MRE11 (MRE11 homolog, double strand break repair nuclease)
- MRNIP (MRN complex interacting protein)
- NABP1 (nucleic acid binding protein 1)
- NABP2 (nucleic acid binding protein 2)
- NAE1 (NEDD8 activating enzyme E1 subunit 1)
- NBN (nibrin)
- NOP53 (NOP53 ribosome biogenesis factor)
- PLK1 (polo like kinase 1)
- RAD17 (RAD17 checkpoint clamp loader component)
- RINT1 (RAD50 interactor 1)
- RPP21 (ribonuclease P subunit p21)
- TAOK1 (TAO kinase 1)
- TAOK2 (TAO kinase 2)
- TAOK3 (TAO kinase 3)
- TICRR (TOPBP1 interacting checkpoint and replication regulator)
- TOPBP1 (DNA topoisomerase II binding protein 1)
- UIMC1 (ubiquitin interaction motif containing 1)
- ZFYVE19 (zinc finger FYVE-type containing 19)
- ZNF830 (zinc finger protein 830)
